Organism: Homo sapiens
Source: miEAA, miRTarBase mature

microRNAs (2):
- hsa-miR-183-5p
- hsa-miR-218-5p

microRNA set: ZFAT
